microRNA set: carbon dioxide transmembrane transporter activity (GO:0035379)
Species: Homo sapiens
Database: miEAA, GO Annotations indirect mature

microRNAs (44):
- hsa-miR-127-5p
- hsa-miR-1277-5p
- hsa-miR-1297
- hsa-miR-148b-3p
- hsa-miR-190a-3p
- hsa-miR-1911-3p
- hsa-miR-192-5p
- hsa-miR-215-5p
- hsa-miR-26a-5p
- hsa-miR-26b-5p
- hsa-miR-320a-3p
- hsa-miR-329-3p
- hsa-miR-362-3p
- hsa-miR-3663-5p
- hsa-miR-371a-5p
- hsa-miR-371b-5p
- hsa-miR-372-5p
- hsa-miR-373-5p
- hsa-miR-3941
- hsa-miR-4421
- hsa-miR-4465
- hsa-miR-4643
- hsa-miR-466
- hsa-miR-4733-3p
- hsa-miR-4786-3p
- hsa-miR-4789-3p
- hsa-miR-4789-5p
- hsa-miR-5011-5p
- hsa-miR-5197-5p
- hsa-miR-5699-3p
- hsa-miR-603
- hsa-miR-6131
- hsa-miR-616-5p
- hsa-miR-6513-3p
- hsa-miR-6740-3p
- hsa-miR-6748-3p
- hsa-miR-676-5p
- hsa-miR-6790-3p
- hsa-miR-6821-3p
- hsa-miR-6843-3p
- hsa-miR-6848-3p
- hsa-miR-7843-3p
- hsa-miR-8485
- hsa-miR-9-5p
